HMGA2 (high mobility group AT-hook 2)
Homo sapiens, ChEA3 tissue library, liver

Content: genes co-expressed with the factor in samples of this tissue

Co-expressed genes (300):
SHC3, SEPTIN2, ITGA2, DCBLD2, SIX1, SACS, AXL, EPHB2, RGS20, NES, SIX4, TMEM237, DZIP1, PFN2, EDIL3, LIMK1, SCRN1, FAM131B, POPDC1, FZD6, POLR3D, ABCC1, COL5A2, ADAM9, SEPTIN11,
ARHGAP23, FSTL1, AFAP1, COL8A1, TRHDE, KITLG, REEP2, HMGA1, FAM171A2, NAT14, DBN1, XXYLT1, DCTN5, DCTN1, UBFD1, PIANP, FRMD5, FOSL1, STMN3, PPM1AP1, AL034550.1, FOXD1, CTHRC1, MICAL2, FHOD1,
TMEM158, P3H3, TIMP2, NALF1, KIRREL1, SMAD3, SOCS5, CCDC136, MARCHF4, LOXL2, CHPF2, HDLBP, GALNT5, RP11-529A4.4, SYT11, RP11-989E6.13, C14orf132, SLC20A1, SMURF2, COPG2, RPSAP52, ARSB, TWSG1, MAP1A, UCHL1,
NIBAN2, TRPC1, NTM, INA, GJC2, INSYN2B, GNA12, FKBP10, GPR176, TMEM35A, AC009237.17, AC009238.7, RGMB, ARMC9, FRMD6, LTBP2, SYNJ2, IFNE, CEP170, TP53BP1, COL12A1, CBX1, COL6A1, CLIC4, WWTR1,
CCND1, DNAJC18, PCDHGB7, PRDM8, AC009237.16, CHN1, FOXL1, IFNWP19, CORO2B, ICMT, LTBP1, SEPTIN9, HRH1, LPAR1, EEF1G, ETV5, TENM4, LRRC17, CACNG7, TBX2, CLIP3, MYOF, ADAMTS12, PEA15, LAMC1,
GJC1, ARSI, RCOR2, TAGLN3, PXDN, FKTN, MTCL3, NAV1, C11orf87, LMNB2, TUBB3, FZD7, NID2, DPF1, DNAI3, BDKRB2, ZNF469, SV2A, CPA4, SLC7A11, BBS7, LRP11, AC009238.8, TUBB, YKT6,
CLIP2, WLS, GPSM1, PRR35, ADAM19, CBARP, CDK6, SMIM43, AC006987.4, ZNF286A, MAMDC2, SH2D5, RPL7AP28, RP11-598D12.4, MMP14, PTPN14, MAP4K4, CALU, TWIST2, LAYN, FMN1, SYNC, EPB41L2, SPRED3, CNTNAP1,
GAS6, EIF4H, NT5DC2, TUBA1A, ALDH1L2, CKAP4, PLXNA1, RAI14, RAB23, EMILIN1, SLC16A3, PARVA, RP11-64K10.1, ANO4, TRAM2, DKK3, NACAD, CAVIN1, MXRA7, NUDT11, TNC, EEF1A1, PYGO1, UBE2Z, HOXA5,
SLC35F2, VAX2, APCDD1L, ARCN1, SPINDOC, ADAMTS14, PAMR1, KIF3C, FGF5, CDH13, EPHA4, PCDHGA11, SEMA7A, LOXL1, VPS35, AC008522.1, FGF2, GPR161, RPGRIP1L, C4orf46, FKBP14, CAMK1G, CACNA2D1, ZNF521, PTCHD4,
NT5E, PYCR1, ARHGAP22, IKBIP, TNFRSF19, ARMCX2, DYNC2H1, AP3B1, SEMA3A, NRK, CLSTN1, DDR2, FZD2, GLI2, ITPRID2, ZFP69B, WDR47, FN1, PALLD, SOX9, ARHGEF17, DYNC1I2, HOXB5, UBTD1, TMEM240,
ARSJ, SHANK1, VEGFC, TPM4, LZTS2, EFEMP2, SCARF2, PTGER4P2, TPD52L2, SVIL, CEP89, PDLIM4, PCDHGA12, HSP90AB1, PCDHGC3, ACTN1, USP22, DIRAS1, ATP8B2, TRIM62, SYDE1, KIF5B, GDF5, FMN2, GTF3C4,
ADGRB2, GTF3C1, NXPE3, RP11-1236K1.8, HOXA3, TRERF1, HOMER3, FAM168B, JCAD, IGF2BP3, PRSS12, COL1A1, GJA3, TRBV5-8, KPNA4, FBXL19, ZNF496, IGF2BP2, HDAC2, C8orf48, TMEM181, CSDE1, LUZP1, SH3GL1, MAP4
